Relations of Homo sapiens MAP3K20 in curated interaction databases, through Pathway Commons

MAP3K20 interacts with ACOX3 (BioGRID) [PMID 36736316]; AKAP13 (BioGRID) [PMID 35831314]; ANAPC15 (BioGRID) [PMID 33961781]; AURKA (BioGRID) [PMID 32989298]; BCL11A (BioGRID) [PMID 33961781]; BCL11B (BioGRID) [PMID 33961781]; CCDC69 (IntAct/BioGRID) [PMID 21900206]; CDC37 (BioGRID) [PMID 33961781]; CDC42 (IntAct/BioGRID) [PMID 26496610]; CNN1 (BioGRID) [PMID 36736316]; COL8A1 (BioGRID) [PMID 33961781]; CRMP1 (IntAct/BioGRID) [PMID 21900206]; CSNK2A2 (BioGRID) [PMID 35271311]; DDAH2 (IntAct/BioGRID) [PMID 21900206]; ELAVL1 (BioGRID) [PMID 19322201]; EMC2 (IntAct/BioGRID) [PMID 26496610]; ESR1 (IntAct/BioGRID) [PMID 31527615]; ESR2 (BioGRID) [PMID 29509190]; EZH1 (BioGRID) [PMID 33961781]; EZH2 (IntAct/BioGRID) [PMID 21900206]; GAGE5 (BioGRID) [PMID 33961781]; GNL2 (BioGRID) [PMID 33961781]; HDAC2 (BioGRID) [PMID 30737378]; HDLBP (BioGRID) [PMID 36244648]; HMGCS1 (BioGRID) [PMID 19953087].
MAP3K20 interacts with HSPA1A (BioGRID) [PMID 33961781]; HSPA1B (BioGRID) [PMID 33961781]; HSPA7 (BioGRID) [PMID 33961781]; IGHM (IntAct/BioGRID) [PMID 21900206]; INPP4B (BioGRID) [PMID 35831314]; ITSN1 (IntAct/BioGRID) [PMID 21900206]; LINC02910 (BioGRID) [PMID 33961781]; MAP2K3 (BioGRID) [PMID 35831314]; MAP2K4 (HPRD) [PMID 11836244]; MAP2K6 (HPRD) [PMID 11836244]; MAP2K7 (BioGRID/HPRD) [PMID 11836244, 15465036]; MAPK14 (BioGRID) [PMID 35831314]; MAX (BIND) [PMID 12808131]; MCM7 (IntAct) [PMID 23764002]; MEIS1 (BioGRID) [PMID 33961781]; MEIS2 (BioGRID) [PMID 33961781]; MIDN (IntAct/BioGRID) [PMID 21900206]; MKI67 (IntAct/BioGRID) [PMID 26949251]; MPP1 (IntAct/BioGRID) [PMID 21900206]; MYC (BIND/IntAct/BioGRID) [PMID 12808131, 26496610, 29467282]; NEDD4L (BioGRID) [PMID 19953087]; PARD6A (IntAct/BioGRID) [PMID 26496610]; PBX1 (BioGRID) [PMID 33961781]; PBX2 (BioGRID) [PMID 33961781]; PBX3 (BioGRID) [PMID 33961781].
MAP3K20 interacts with PHB1 (BioGRID) [PMID 27025967]; PKN1 (IntAct/BioGRID) [PMID 12761180, 35831314]; PSENEN (BioGRID) [PMID 33961781]; PSPC1 (BioGRID) [PMID 35271311]; RAB5A (IntAct/BioGRID) [PMID 26496610]; RAF1 (BioGRID) [PMID 36244648]; RBX1 (IntAct/BioGRID) [PMID 21900206]; RNF138 (BioGRID) [PMID 33961781]; RNF19A (IntAct/BioGRID) [PMID 21900206]; RPL10 (IntAct/BioGRID) [PMID 26496610]; RPS20 (BioGRID) [PMID 34079125]; RPS6KA5 (IntAct/BioGRID) [PMID 21988832]; SERBP1 (BioGRID) [PMID 34079125]; SERF2 (BioGRID) [PMID 33961781]; SFN (IntAct/BioGRID) [PMID 15778465, 36931259]; SMARCB1 (IntAct/BioGRID) [PMID 21900206]; SPCS1 (BioGRID) [PMID 33961781]; SRPK2 (BioGRID) [PMID 26167880]; TCEAL7 (BioGRID) [PMID 33961781]; TGFBR1 (BioGRID/HPRD) [PMID 15465036]; TNS3 (BioGRID) [PMID 36736316]; TP53 (BioGRID) [PMID 32807901]; TRIM67 (BioGRID) [PMID 36215168]; UNC119 (IntAct/BioGRID) [PMID 21900206]; VPS33B (IntAct/BioGRID) [PMID 21900206].
MAP3K20 interacts with WWP2 (BioGRID) [PMID 31048545]; XPO1 (BioGRID) [PMID 26673895]; XRCC1 (IntAct/BioGRID) [PMID 26496610]; YWHAB (IntAct/BioGRID) [PMID 24255178, 28514442, 33961781, 36931259]; YWHAE (IntAct/BioGRID) [PMID 35271311, 36931259]; YWHAG (IntAct/BioGRID/HPRD) [PMID 15324660, 17353931, 28514442, 33961781, 36931259]; YWHAH (IntAct/BioGRID) [PMID 28514442, 33961781, 36931259]; YWHAQ (IntAct/BioGRID) [PMID 28514442, 33961781, 36931259]; YWHAZ (IntAct/BioGRID) [PMID 21988832, 28514442, 33961781, 35271311, 36931259]; ZFP1 (IntAct/BioGRID) [PMID 32296183, 33961781]; ZFP2 (IntAct/BioGRID) [PMID 25416956, 31515488, 32296183]; ZNF195 (BioGRID) [PMID 33961781]; ZNF227 (IntAct/BioGRID) [PMID 28514442, 33961781]; ZNF296 (BioGRID) [PMID 33961781]; ZNF33A (BIND/BioGRID/HPRD) [PMID 12535642]; ZNF35 (IntAct/BioGRID) [PMID 32296183, 33961781]; ZNF544 (IntAct/BioGRID) [PMID 28514442, 33961781]; ZNF567 (IntAct/BioGRID/HPRD) [PMID 16189514, 21516116, 25416956, 31515488, 32296183]; ZNF593 (IntAct/BioGRID) [PMID 21900206]; ZNF660 (IntAct/BioGRID) [PMID 32296183]; ZNF71 (IntAct/BioGRID) [PMID 28514442, 32296183, 33961781]; ZNF746 (IntAct/BioGRID) [PMID 21900206]; ZNF775 (IntAct/BioGRID) [PMID 21900206]; ZWINT (IntAct/BioGRID) [PMID 26496610].
MAP3K20 is in a complex with AKAP13 (CORUM) [PMID 21224381]; MAP2K3 (CORUM) [PMID 21224381]; MAPK14 (CORUM) [PMID 21224381]; PKN1 (CORUM) [PMID 21224381].